Cell type: Regulatory T (Treg) cell, Brain, Intracranial Aneurysm
Species: Homo sapiens
Database: CellMarker 2.0
Cell Ontology: CL:0000815
Papers: Dysregulation of CD4(+) T Cell Subsets in Intracranial Aneurysm. DNA and cell biology 2015 (PMID 26667180)
Tissue: Brain
Condition: Intracranial Aneurysm

Marker genes (2):
- IL2RA (interleukin 2 receptor subunit alpha): reported as CD25; experiment (PMID 26667180)
- CD4 (CD4 molecule): experiment (PMID 26667180)
